lymphocyte activation involved in immune response
Canis lupus familiaris, Gene Ontology annotations

A change in morphology and behavior of a lymphocyte resulting from exposure to a specific antigen, mitogen, cytokine, chemokine, cellular ligand, or soluble factor, leading to the initiation or perpetuation of an immune response.

Identifier: GO:0002285
Parent terms: is a leukocyte activation involved in immune response; is a lymphocyte activation
Child terms with annotated genes: T cell activation involved in immune response (35); B cell activation involved in immune response (26); natural killer cell activation involved in immune response (10)
Aspect: biological process
Evidence codes: IEA electronic annotation

Genes annotated directly (1):
- NFKBIZ (NFKB inhibitor zeta): involved in, IEA

Further genes annotated to more specific terms (52):
A0A8I3Q4C9, BATF, C17orf99, CD180, CD19, CD244, CD40LG, CD74, CORO1A, DOCK10, DOCK11, ENTPD7, EOMES, EXOSC6, F2RL1, FCER1G, GAPT, GATA3, GPR183, HMGB1, IFNA5, IL21, IL6, ITGAL, KMT2A,
LFNG, LOC100683045, LOC100683567, LOC100686162, LOC119876809, LOC611406, LY9, MEN1, MTOR, NOTCH2, O97945, P81255, PLXNA1, PTK2B, SANBR, SEMA4A, SEMA6D, SNAP23, SPI1, ST3GAL1, STAT4, STX11, STXBP2, TBX21, TMEM98,
TNFSF18, TREM2
